Organism: Xenopus laevis
Source: Gene Ontology annotations
Aspect: molecular function
Evidence codes: IEA electronic annotation

Genes annotated directly (1):
- srm.L: enables, IEA

GO term: spermidine synthase activity
Catalysis of the reaction: S-adenosylmethioninamine + putrescine = 5'-methylthioadenosine + spermidine.
Identifier: GO:0004766
Parent terms: is a transferase activity, transferring alkyl or aryl (other than methyl) groups
